autosomal recessive nonsyndromic deafness 2
Xenopus tropicalis, Alliance of Genome Resources disease annotations

An autosomal recessive nonsyndromic deafness that has material basis in mutation in the MYO7A gene on chromosome 11q13.

Identifier: DOID:0110477
Synonyms: autosomal recessive deafness 2; AUTOSOMAL RECESSIVE NONSYNDROMIC HEARING LOSS 2; DFNB2; neurosensory nonsyndromic recessive deafness 2; NSRD2
Parent terms: is a autosomal recessive nonsyndromic deafness
Evidence codes: IEA electronic annotation

Associated genes (1):
- myo7a (myosin 7a): implicated via orthology, IEA based on MYO7A (Hsa), Myo7a (Mmu), ck (Dme)
